# RNA polymerase II, holoenzyme

Organism: Canis lupus familiaris
Source: Gene Ontology annotations
Aspect: cellular component
Evidence codes: IEA electronic annotation

A nuclear DNA-directed RNA polymerase complex containing an RNA polymerase II core enzyme as well as additional proteins and transcription factor complexes, that are capable of promoter recognition and transcription initiation from an RNA polymerase II promoter in vivo. These additional components may include general transcription factor complexes TFIIA, TFIID, TFIIE, TFIIF, or TFIIH, as well as Mediator, SWI/SNF, GCN5, or SRBs and confer the ability to recognize promoters.

Genes annotated directly (1):
- MYZAP (myocardial zonula adherens protein): part of, IEA

Further genes annotated to more specific terms (69):
- A0A8I3MQ35
- A0A8I3MSU0
- A0A8I3N4M9
- A0A8I3NBW8
- A0A8I3PF49
- A0A8I3PFZ0
- A0A8I3PI41
- A0A8I3PK34
- A0A8I3PNV4
- A0A8I3PV02
- A0A8I3Q7Q0
- A0A8I3RQG3
- A0A8I3RRI1
- A0A8I3RZF2
- A0A8I3S6K2
- A0A8I3S9Z7
- CCNH (cyclin H)
- CDC73 (cell division cycle 73)
- CDK7 (cyclin dependent kinase 7)
- CTR9 (CTR9 homolog, Paf1/RNA polymerase II complex component)
- ERCC3 (ERCC excision repair 3, TFIIH core complex helicase subunit)
- GTF2A1 (general transcription factor IIA subunit 1)
- GTF2A1L (general transcription factor IIA subunit 1 like)
- GTF2A2 (general transcription factor IIA subunit 2)
- GTF2B (general transcription factor IIB)
- GTF2E1 (general transcription factor IIE subunit 1)
- GTF2E2 (general transcription factor IIE subunit 2)
- GTF2F1 (general transcription factor IIF subunit 1)
- GTF2F2 (general transcription factor IIF subunit 2)
- GTF2H1 (general transcription factor IIH subunit 1)
- GTF2H3 (general transcription factor IIH subunit 3)
- GTF2H4 (general transcription factor IIH subunit 4)
- GTF2H5 (general transcription factor IIH subunit 5)
- KAT2A (lysine acetyltransferase 2A)
- LEO1 (LEO1 homolog, Paf1/RNA polymerase II complex component)
- LOC119872826 (DNA-directed RNA polymerases I, II, and III subunit RPABC4-like)
- LOC478089 (general transcription factor IIH subunit 2)
- MICALL1 (MICAL like 1)
- MNAT1 (MNAT1 component of CDK activating kinase)
- PAF1 (PAF1 homolog, Paf1/RNA polymerase II complex component)
- PEX2 (peroxisomal biogenesis factor 2)
- POLR2A (RNA polymerase II subunit A)
- POLR2C (RNA polymerase II subunit C)
- POLR2E (RNA polymerase II, I and III subunit E)
- POLR2G (RNA polymerase II subunit G)
- POLR2H (RNA polymerase II, I and III subunit H)
- POLR2I (RNA polymerase II subunit I)
- POLR2J (RNA polymerase II subunit J)
- POLR2L (RNA polymerase II, I and III subunit L)
- RTF1 (RTF1 homolog, Paf1/RNA polymerase II complex component)
- SKIC8 (SKI8 subunit of superkiller complex)
- SUPT3H (SPT3 homolog, SAGA and STAGA complex component)
- TAF1 (TATA-box binding protein associated factor 1)
- TAF10 (TATA-box binding protein associated factor 10)
- TAF11 (TATA-box binding protein associated factor 11)
- TAF12 (TATA-box binding protein associated factor 12)
- TAF2 (TATA-box binding protein associated factor 2)
- TAF3 (TATA-box binding protein associated factor 3)
- TAF4 (TATA-box binding protein associated factor 4)
- TAF4B (TATA-box binding protein associated factor 4b)
- TAF5 (TATA-box binding protein associated factor 5)
- TAF6 (TATA-box binding protein associated factor 6)
- TAF6L (TATA-box binding protein associated factor 6 like)
- TAF7 (TATA-box binding protein associated factor 7)
- TAF7L (TATA-box binding protein associated factor 7 like)
- TAF8 (TATA-box binding protein associated factor 8)
- TAF9 (TATA-box binding protein associated factor 9)
- TAF9B (TATA-box binding protein associated factor 9b)
- TBP (TATA-box binding protein)

Identifier: GO:0016591
Synonyms: DNA-directed RNA polymerase II, holoenzyme
Parent terms: is a nuclear DNA-directed RNA polymerase complex
Child terms with annotated genes: RNA polymerase II, core complex (14); transcription factor TFIID complex (30); transcription factor TFIIA complex (9); transcription factor TFIIE complex (2); transcription factor TFIIF complex (2); transcription factor TFIIH holo complex (9); Cdc73/Paf1 complex (10); transcription factor TFTC complex (11)
